# ATP6AP2

Organism: Homo sapiens
Source: Enrichr library BioPlex 2017
Set type: proteins that physically interact with the named protein or belong to its complex
Resource: http://bioplex.hms.harvard.edu/

Genes (16):
ATP6AP1, ATP6V0A1, ATP6V0A2, ATP6V0C, ATP6V0D1, ATP6V0D2, ATP6V1C1, ATP6V1D, ATP6V1E1, ATP6V1F, KIAA2013, PICK1, TCIRG1, VMA12, VMA21, VMA22
